Organism: Homo sapiens
Source: GenCC gene-disease validity submissions

Genes (1):
- GJA1 (gap junction protein alpha 1): definitive (semidominant, Ambry Genetics); definitive (autosomal dominant, Ambry Genetics); strong (autosomal dominant, Labcorp Genetics (formerly Invitae)) PMID:11470490 PMID:12457340; supportive (autosomal dominant, Orphanet) PMID:16378922 PMID:24508941; 2 more

Disease: oculodentodigital dysplasia
Identifier: MONDO:0008111
